Organism: Drosophila melanogaster
Source: Gene Ontology annotations
Aspect: biological process
Further genes annotated only to more specific terms: 335
Evidence codes: IBA biological aspect of ancestor; IDA direct assay; IEA electronic annotation; IGI genetic interaction; IMP mutant phenotype; ISS sequence or structural similarity; NAS non-traceable author statement; TAS traceable author statement

Genes annotated directly (14):
- Akt (Akt kinase): involved in, IGI with Pi3K92E PMID:10962553; IBA; IEA
- trc (tricornered): involved in, IDA PMID:15479641; ISS; IBA
- pcs (parcas): involved in, IEA; IBA
- imd (immune deficiency): involved in, TAS PMID:15032585
- Cdc37 (Cell division cycle 37): involved in, NAS PMID:8020093
- CG4325 (uncharacterized protein): involved in, ISS
- swi2 (swi2): involved in, ISS PMID:15189568
- hfw (halfway): involved in, IMP PMID:15189568
- Haspin (haspin): involved in, ISS; IBA
- CG17528 (uncharacterized protein): involved in, IEA; IBA
- hppy (happyhour): involved in, IBA; IEA
- CG14408 (uncharacterized protein): involved in, IEA; IBA
- fab1 (fab1 kinase): involved in, IEA; ISS
- CG10916 (uncharacterized protein): involved in, ISS

Genes annotated directly: involved in, IEA (59):
- Ac13E (Adenylyl cyclase 13E)
- Ac3 (Adenylate cyclase 3)
- Ac76E (Adenylyl cyclase 76E)
- Ac78C (Adenylyl cyclase 78C)
- ACXA (Adenylyl cyclase X A)
- ACXB (Adenylyl cyclase X B)
- ACXC (Adenylyl cyclase X C)
- ACXD (Adenylyl cyclase X D)
- ACXE (Adenylyl cyclase X E)
- anchor (anchor)
- Btk (Bruton tyrosine kinase)
- CG10177 (uncharacterized protein)
- CG10738 (uncharacterized protein)
- CG13933 (uncharacterized protein)
- CG30440 (uncharacterized protein)
- CG31183 (uncharacterized protein)
- CG3216 (uncharacterized protein)
- CG32301 (uncharacterized protein)
- CG32305 (uncharacterized protein)
- CG33958 (uncharacterized protein)
- CG34357 (uncharacterized protein)
- CG3894 (uncharacterized protein)
- CG42450 (uncharacterized protein)
- CG42637 (uncharacterized protein)
- CG43373 (uncharacterized protein)
- DCX-EMAP (Doublecortin-domain-containing echinoderm-microtubule-associated protein)
- dsh (dishevelled)
- Epac (Exchange protein directly activated by cAMP)
- ftz-f1 (ftz transcription factor 1)
- gus (gustavus)
- Gyc32E (Guanylyl cyclase at 32E)
- Gyc76C (Guanylyl cyclase at 76C)
- Gyc88E (Guanylyl cyclase at 88E)
- Gyc89Da (Guanylyl cyclase at 89Da)
- Gyc89Db (Guanylyl cyclase at 89Db)
- Gycalpha99B (Guanylyl cyclase alpha-subunit at 99B)
- Gycbeta100B (Guanylyl cyclase beta-subunit at 100B)
- Hr4 (Hormone receptor 4)
- Mekk1 (Mekk1)
- msn (misshapen)
- norpA (no receptor potential A)
- Plc21C (Phospholipase C at 21C)
- Pld (Phospholipase D)
- Rab40 (Rab40)
- RasGAP1 (Ras GTPase activating protein 1)
- Roc2 (Regulator of cullins 2)
- RSG7 (Regulator of G-protein signaling 7)
- rut (rutabaga)
- S6kII (Ribosomal protein S6 kinase II)
- Shc (SHC-adaptor protein)
- sif (still life)
- sl (small wing)
- Socs16D (Suppressor of Cytokine Signaling at 16D)
- Socs36E (Suppressor of cytokine signaling at 36E)
- Socs44A (Suppressor of Cytokine Signaling at 44A)
- stops (slow termination of phototransduction)
- trio (trio)
- Tusp (tusp)
- wnd (wallenda)

Genes annotated directly: involved in, IBA (60):
- aPKC (atypical protein kinase C)
- CG10307 (uncharacterized protein)
- CG12620 (uncharacterized protein)
- CG31140 (uncharacterized protein)
- CG32687 (uncharacterized protein)
- CG32944 (uncharacterized protein)
- CG34384 (uncharacterized protein)
- CG3494 (uncharacterized protein)
- CG42366 (uncharacterized protein)
- CG4629 (uncharacterized protein)
- CG6380 (uncharacterized protein)
- Dgk (Diacyl glycerol kinase)
- Dgkepsilon (Diacyl glycerol kinase epsilon)
- dop (drop out)
- Drak (Death-associated protein kinase related)
- Erk7 (Extracellularly regulated kinase 7)
- f-cup (flyers-cup)
- fray (frayed)
- GckIII (Germinal centre kinase III)
- gwl (greatwall)
- hop (hopscotch)
- I-2 (Inhibitor-2)
- ics (icarus)
- inaC (inactivation no afterpotential C)
- KP78a (KP78a)
- KP78b (KP78b)
- Lk6 (Lk6 kinase)
- Lkb1 (Lkb1 kinase)
- Lnk (Lnk)
- Lrch (Leucine-rich-repeats and calponin homology domain protein)
- Lrr47 (Leucine-rich repeat 47)
- Madm (MLF1-adaptor molecule)
- MAPk-Ak2 (MAP kinase activated protein-kinase-2)
- mbt (mushroom bodies tiny)
- nmo (nemo)
- p38a (p38a MAP kinase)
- p38b (p38b MAP kinase)
- p38c (p38c MAP kinase)
- Pak (p21-activated kinase)
- Pak3 (Pak3)
- par-1 (par-1)
- Pask (PAS kinase)
- Pdk1 (Phosphoinositide-dependent kinase 1)
- Phlpp (PH domain leucine-rich repeat protein phosphatase)
- pico (pico)
- Pkc53E (Protein C kinase 53E)
- Pkc98E (Protein C kinase 98E)
- Pkcdelta (Protein kinase C delta)
- PKD (Protein Kinase D)
- Pkn (Protein kinase N)
- pll (pelle)
- rdgA (retinal degeneration A)
- rl (rolled)
- Sik2 (Salt-inducible kinase 2)
- Sik3 (Salt-inducible kinase 3)
- Slik (Sterile20-like kinase)
- Sur-8 (Sur-8)
- Tlk (Tousled-like kinase)
- vn (vein)
- Wnk (Wnk kinase)

GO term: intracellular signal transduction
The process in which a signal is passed on to downstream components within the cell, which become activated themselves to further propagate the signal and finally trigger a change in the function or state of the cell.
Identifier: GO:0035556
Parent terms: is a signal transduction
Child terms with annotated genes: cell cycle checkpoint signaling (55); ER-nucleus signaling pathway (5); intracellular receptor signaling pathway (38); endoplasmic reticulum unfolded protein response (21); stress-activated protein kinase signaling cascade (2); TOR signaling (21); hippo signaling (8); signal transduction in response to DNA damage (33); phosphatidylinositol-mediated signaling (11); protein kinase C signaling (1); signal transduction by p53 class mediator (6); intrinsic apoptotic signaling pathway (17); intracellular signaling cassette (203)
